# enzyme-directed rRNA pseudouridine synthesis

Organism: Dictyostelium discoideum
Source: Gene Ontology annotations
Aspect: biological process
Evidence codes: IBA biological aspect of ancestor; IEA electronic annotation

The intramolecular conversion of uridine to pseudouridine during ribosome biogenesis where the enzyme specifies the site that becomes pseudouridylated without using a guide RNA.

Genes annotated directly (1):
- DDB_G0267822 (hypothetical protein): involved in, IBA; IEA

Genes annotated directly: involved in, IBA (6):
DDB_G0271796, DDB_G0277359, DDB_G0280463, DDB_G0281097, DDB_G0282961, DDB_G0285543

Identifier: GO:0000455
Parent terms: is a rRNA pseudouridine synthesis
